Organism: Danio rerio
Source: Gene Ontology annotations
Aspect: molecular function
Evidence codes: IBA biological aspect of ancestor; IDA direct assay

Genes annotated directly (3):
- rpe65a (retinoid isomerohydrolase RPE65 a): enables, IBA
- rpe65b (retinoid isomerohydrolase RPE65 b): enables, IBA
- rpe65c (retinoid isomerohydrolase RPE65 c): enables, IDA PMID:21676174; IBA

GO term: retinol isomerase activity
Catalysis of the reaction: all-trans-retinol = 11-cis-retinol.
Identifier: GO:0050251
Synonyms: all-trans-retinol 11-cis-trans-isomerase activity; all-trans-retinol isomerase activity
Parent terms: is a cis-trans isomerase activity
